Relations of Homo sapiens SERINC2 in MSigDB transcription factor motif sets, through Pathway Commons

SERINC2 has its expression controlled by DBP; E4F1; ESRRA; ETS2; GABPA; GABPB2; JUN; LEF1; MAZ; SMAD3; SP1; TCF3; VSX1.